Organism: Bos taurus
Source: Gene Ontology annotations
Aspect: biological process
Evidence codes: IEA electronic annotation; ISS sequence or structural similarity

Genes annotated directly (4):
- NLGN2 (neuroligin 2): involved in, IEA
- SHANK1 (SH3 and multiple ankyrin repeat domains 1): involved in, IEA
- RELN (reelin): involved in, IEA
- CUX2 (cut like homeobox 2): involved in, ISS (occurs in cortical layer II; occurs in cortical layer III); IEA

Further genes annotated to more specific terms (1):
ADRB2

GO term: positive regulation of excitatory postsynaptic potential
Any process that enhances the establishment or increases the extent of the excitatory postsynaptic potential (EPSP) which is a temporary increase in postsynaptic potential due to the flow of positively charged ions into the postsynaptic cell. The flow of ions that causes an EPSP is an excitatory postsynaptic current (EPSC) and makes it easier for the neuron to fire an action potential.
Identifier: GO:2000463
Synonyms: positive regulation of excitatory post-synaptic membrane potential
Parent terms: is a positive regulation of signal transduction; is a modulation of excitatory postsynaptic potential
Regulates: positively regulates excitatory postsynaptic potential
Child terms with annotated genes: positive regulation of mini excitatory postsynaptic potential (1)
